GOBP_POSITIVE_REGULATION_OF_MYELOID_CELL_DIFFERENTIATION
Homo sapiens, MSigDB 2026.2.Hs, GO biological process

positive regulation of myeloid cell differentiation

Exact source: GO:0045639

Members (98):
- ABCB10 (ATP binding cassette subfamily B member 10)
- ACIN1 (apoptotic chromatin condensation inducer 1)
- ACVR1B (activin A receptor type 1B)
- ACVR2A (activin A receptor type 2A)
- ANKRD54 (ankyrin repeat domain 54)
- ARNT (aryl hydrocarbon receptor nuclear translocator)
- BRD1 (bromodomain containing 1)
- CALCA (calcitonin related polypeptide alpha)
- CASP8 (caspase 8)
- CCR1 (C-C motif chemokine receptor 1)
- CD4 (CD4 molecule)
- CD74 (CD74 molecule)
- CORO1C (coronin 1C)
- CSF1 (colony stimulating factor 1)
- CSF3 (colony stimulating factor 3)
- CTNNBIP1 (catenin beta interacting protein 1)
- DCSTAMP (dendrocyte expressed seven transmembrane protein)
- DLK1 (delta like non-canonical Notch ligand 1)
- EEIG1 (estrogen-induced osteoclastogenesis regulator 1)
- ETS1 (ETS proto-oncogene 1, transcription factor)
- EVI2B (ecotropic viral integration site 2B)
- FADD (Fas associated via death domain)
- FAXDC2 (fatty acid hydroxylase domain containing 2)
- FES (FES proto-oncogene, tyrosine kinase)
- FOXO3 (forkhead box O3)
- GATA1 (GATA binding protein 1)
- GLUL (glutamate-ammonia ligase)
- HAX1 (HCLS1 associated protein X-1)
- HCLS1 (hematopoietic cell-specific Lyn substrate 1)
- HIF1A (hypoxia inducible factor 1 subunit alpha)
- HLA-DRB1 (major histocompatibility complex, class II, DR beta 1)
- HMGB2 (high mobility group box 2)
- HOXA5 (homeobox A5)
- HSF1 (heat shock transcription factor 1)
- HSPA1A (heat shock protein family A (Hsp70) member 1A)
- HSPA1B (heat shock protein family A (Hsp70) member 1B)
- ID2 (inhibitor of DNA binding 2)
- IFNG (interferon gamma)
- IL12B (interleukin 12B)
- IL17A (interleukin 17A)
- IL23A (interleukin 23 subunit alpha)
- IL23R (interleukin 23 receptor)
- IL34 (interleukin 34)
- IL5 (interleukin 5)
- INHBA (inhibin subunit beta A)
- ISG15 (ISG15 ubiquitin like modifier)
- KAT7 (lysine acetyltransferase 7)
- KDM1A (lysine demethylase 1A)
- LEF1 (lymphoid enhancer binding factor 1)
- LIF (LIF interleukin 6 family cytokine)
- MAPK14 (mitogen-activated protein kinase 14)
- MED1 (mediator complex subunit 1)
- MIMS2 (mitochondrial inner membrane structural 2)
- MIR145 (microRNA 145)
- MIR221 (microRNA 221)
- MIR222 (microRNA 222)
- MIR486-1 (microRNA 486-1)
- MPL (MPL proto-oncogene, thrombopoietin receptor)
- MTURN (maturin, neural progenitor differentiation regulator homolog)
- NCKAP1L (NCK associated protein 1 like)
- NEDD9 (neural precursor cell expressed, developmentally down-regulated 9)
- NOTCH2 (notch receptor 2)
- OCSTAMP (osteoclast stimulatory transmembrane protein)
- PF4 (platelet factor 4)
- PITHD1 (PITH domain containing 1)
- PLA2G3 (phospholipase A2 group III)
- POU4F1 (POU class 4 homeobox 1)
- POU4F2 (POU class 4 homeobox 2)
- PPARGC1B (PPARG coactivator 1 beta)
- PPP3CA (protein phosphatase 3 catalytic subunit alpha)
- PRKCA (protein kinase C alpha)
- PRKDC (protein kinase, DNA-activated, catalytic subunit)
- PRMT1 (protein arginine methyltransferase 1)
- RAB7B (RAB7B, member RAS oncogene family)
- RCOR1 (REST corepressor 1)
- RHEX (regulator of hemoglobinization and erythroid cell expansion)
- RIPK1 (receptor interacting serine/threonine kinase 1)
- RPTOR (regulatory associated protein of MTOR complex 1)
- RUNX1 (RUNX family transcription factor 1)
- SCIN (scinderin)
- STAT1 (signal transducer and activator of transcription 1)
- STAT3 (signal transducer and activator of transcription 3)
- STAT5B (signal transducer and activator of transcription 5B)
- TAL1 (TAL bHLH transcription factor 1, erythroid differentiation factor)
- TESC (tescalcin)
- TGFB1 (transforming growth factor beta 1)
- THPO (thrombopoietin)
- TM4SF19 (transmembrane 4 L six family member 19)
- TMEM64 (transmembrane protein 64)
- TNF (tumor necrosis factor)
- TNFRSF11A (TNF receptor superfamily member 11a)
- TNFSF11 (TNF superfamily member 11)
- TRAF6 (TNF receptor associated factor 6)
- TREM2 (triggering receptor expressed on myeloid cells 2)
- TRIB1 (tribbles pseudokinase 1)
- TYROBP (transmembrane immune signaling adaptor TYROBP)
- ZFP36L1 (ZFP36 like 1 zinc finger CCCH-type)
- ZNF16 (zinc finger protein 16)
